Transcription factor: Mtf2 (metal response element binding transcription factor 2)
Species: Mus musculus
Database: TFLink, small-scale evidence

Targets (2):
- Shh (sonic hedgehog signaling molecule): inferred by curator [TRRUST]; PMID 15294861, 29087512
- Cdkn2a (cyclin dependent kinase inhibitor 2A): chromatin immunoprecipitation assay, inferred by curator [GTRD, TRRUST]; PMID 21059868, 29087512, 27924024
